Organism: Homo sapiens
Source: Harmonizome dataset GeneSigDB Published Gene Signatures
Set type: PubMedID
Association: gene-PubMedID associations by PubMedID of publication reporting gene signature
Measurement: association by data aggregation

Genes (16):
CPNE8, HOXA5, ECM2, PSPH, HOXB6, GPC4, NFIB, FN1, SNED1, LTBP1, PLOD2, TM4SF1, AGTR1, DDIT4, DLGAP1, ID1

Set: 16263424-Table2
Study: PMID:16263424
Link: http://genesigdb.org/genesigdb/signaturedetail.jsp?signatureId=16263424-Table2
